ZBTB46 (zinc finger and BTB domain containing 46)
Homo sapiens, ChEA3 tissue library, pancreas

Content: genes co-expressed with the factor in samples of this tissue

Co-expressed genes (300):
FGD6, HIC2, SEMA4C, PLCG1, VWCE, EGLN2, ST3GAL2, KDM2B, YPEL4, TET1, NR6A1, SEMA6C, ZNF154, SALL4, ZNF160, NCKAP5L, DNMT3A, ARID3B, LMBR1L, ADAMTS7, ZNF532, CTB-50L17.10, LIMD2, DCHS1, NINL,
PDE7A, BIN1, RGS12, CHD7, IFT140, ZNF608, AGPAT4, KEL, EPHB4, SPHK2, KDM4B, PLCD1, LLGL1, TYRO3, LDB1, PCBP4, IGF2BP1, SDHAP1, TOP3B, MOV10, ZFP42, FBN3, SLC7A7, EHMT1, APOE,
PTOV1, PRTG, CSNK1G2, RBM5, TRIM71, SHF, ZNF124, TRIM24, PGS1, MYO9B, SOX11, FCHSD1, DOT1L, PI4KAP2, CNN2, IGDCC4, EDC4, SP8, CHD6, TCF3, KLC1, FREM2, FRMD4A, PCGF3, MXD4,
LAMA1, POU2F1, AMOT, INPPL1, DCAF5, CACNB3, ITSN1, BRD3, EMID1, MIER2, KIAA0930, DBNL, CLDN19, DBN1, GLDC, DIDO1, ABCC10, RESF1, TTN, MGRN1, OBSL1, DVL3, KALRN, LIN28B, KDM5B,
DPY19L3, BICRA, PACS2, FAM193B, ARID3A, CDK13, OTUD5, AC104131.1, SMO, PMS2P3, INPP5E, PLEKHG3, ACVR2B, EVL, CCDC154, H2BC10, THBS3, PIK3C2B, SNAPC4, PLEKHG5, COL4A6, ARHGAP39, PLXNB1, IPO5P1, GLYCTK,
ERF, ZNRF1, TTC6, CAPN10, PPP6R2, ZNF528, RP11-384K6.6, KIF7, RAB43, HOMER3, SETD5, GGA3, CRTC1, PARGP1, H1-5, DIP2A, H3C7, MED22, MED12, CHFR, UTRN, ZNF431, PRR5, CRAMP1, GPRC5C,
FZD7, CACTIN, H3C8, FES, UNC13C, ADGRL3, CBX2, MED25, SCUBE3, SBK1, AFF2, FRAS1, TBKBP1, TET3, TIAM2, ADAMTS19, ZNF74, ZNF710, STK11, EPHB6, PRKD2, FBXL19, EFEMP2, AGGF1P3, ZNF609,
PBX2, KLHL25, ZNF362, SPTAN1, EXOC7, ZNF646, SMG1P1, COL4A5, BRSK1, PLEKHH1, MVB12B, PKDCC, ABCD4, H4C11, SETD4, N4BP2, NLGN4X, TFDP2, SLCO2B1, MAPK8IP3, CLSTN3, ATXN7L3, TJAP1, EBF4, METTL21AP1,
PHF12, ASAP3, ABHD17A, RNF166, MTTP, TLN2, DDAH2, CSF3R, NHSL1, STAG3, STK25, SMARCC2, AGER, BRD1, SLC12A4, BPTF, HYAL2, SLC2A3, SEC31B, HDAC7, NECTIN2, CSPP1, SANBR, GPC2, FGFR4,
CPN1, SNAI3, PPP1R10, LUC7L, FAT3, AGAP4, CENPT, H2AC7, TGIF2, ZNF219, BTBD2, ZMIZ2, SIPA1, GTF2IP12, CEACAM19, ARID1A, DGKQ, ADAM3B, EPHA1, LIN28A, SLC25A29, NOL4L, GTF2IP20, ZNF850, BRF1,
RFNG, MMP25, NAA40, AKAP8L, MAN2B1, MFNG, NISCH, RP11-206L10.2, MTA1, SIN3B, ATF7IP, DNAH1, PLXNA3, H2AC13, AKR1D1, SERPINH1, CYBC1, SOX4, TRIM17, PIGQ, H2BC13, POFUT2, LZTS2, AKAP17A, ZNF764,
GALNT16, EME2, HEPH, ZNF286A, MEX3A, GMIP, RRP7BP, RAB11FIP3, CDH6, RP11-274B21.2, STK36, E2F5, MUM1, CTBP1, CREBBP, ZNF385A, LINC01347, RGL2, FBRSL1, PLD2, ZSWIM8, DENND3, ARHGEF17, ARFGAP1, LAMB2
